Compound: VESNARINONE
Species: Homo sapiens
Database: DGIdb

Targets (7):
- KCNH2 (potassium voltage-gated channel subfamily H member 2): TTD
- CYP3A4 (cytochrome P450 family 3 subfamily A member 4): NCI
- TP53 (tumor protein p53): NCI
- FAS (Fas cell surface death receptor): NCI
- NT5E (5'-nucleotidase ecto): NCI
- THBS1 (thrombospondin 1): NCI
- PDE3A (phosphodiesterase 3A): TTD
